methylmalonic acidemia
Drosophila melanogaster, Alliance of Genome Resources disease annotations

An organic acidemia that involves an accumulation of methylmalonic acid in the blood.

Identifier: DOID:14749
Synonyms: isolated methylmalonic acidemia; methylmalonic aciduria; methylmalonicaciduria due to methylmalonic CoA mutase deficiency
Parent terms: is a organic acidemia
Child terms with annotated genes: methylmalonic acidemia due to transcobalamin receptor defect (2); Methylmalonic Aciduria and Homocystinuria (6)
Evidence codes: IEA electronic annotation

Associated genes (1):
- CG12118 (uncharacterized protein): implicated via orthology, IEA based on MMADHC (Hsa)

Further genes annotated to more specific terms (7):
- Bhmt (Betaine-homocysteine S-methyltransferase)
- CG10621 (uncharacterized protein)
- Hcf (Host cell factor)
- Culd (CUB and LDLa domain)
- Prx1 (Peroxiredoxin 1)
- CG6739 (uncharacterized protein)
- Prx2 (Peroxiredoxin 2)
